Organism: Danio rerio
Source: ZFIN single-gene phenotypes, by affected structure or process (part 2 of 2)
Aspect: biological process

Genes whose perturbation gives this phenotype, continued:
- tbx1: (disrupted) AB + MO2-tbx1 ZDB-PUB-100614-24
- spns2: (disrupted) spns2<sk12/sk12> ZDB-PUB-081217-22
- nf1a: (disrupted) WT + MO1-nf1a ZDB-PUB-091215-48
- dpy30: (decreased process quality) AB + MO2-dpy30 ZDB-PUB-140821-4; (decreased process quality) AB + MO1-dpy30 ZDB-PUB-140821-4
- uhi: (arrested) uhi<m172/m172> (AB) ZDB-PUB-970210-18; (arrested) uhi<m476/m476> (AB) ZDB-PUB-970210-18
- axin1: (disrupted) axin1<tm13/tm13> ZDB-PUB-031014-8
- ppm1kb: (disrupted) AB + MO1-ppm1kb ZDB-PUB-070330-30
- syne1b: (decreased rate) WT + MO1-syne1b ZDB-PUB-170615-9
- gtpbp1l: (decreased process quality) sd2Tg; y1Tg + MO1-gtpbp1l ZDB-PUB-221224-8
- egfl7: (disrupted) s843Tg + CRISPR3-egfl7 ZDB-PUB-150715-8; (disrupted) s843Tg + CRISPR2-egfl7 ZDB-PUB-150715-8
- fbn3: (disrupted) fbn3<gw1/gw1>; y1Tg ZDB-PUB-081001-6
- nr2f1b: (disrupted) sd2Tg; y1Tg + MO4-nr2f1b ZDB-PUB-151119-11
- f11r.1: (disrupted) jam<tr254a/tr254a> ZDB-PUB-970210-34
- ccm2l: (arrested) TU + MO1-ccm2l ZDB-PUB-130129-1; (arrested) TU + MO2-ccm2l ZDB-PUB-130129-1
- foxm1: (arrested) sd2Tg; y1Tg + MO1-foxm1 ZDB-PUB-050818-2
- pak4: (disrupted) s843Tg + MO2-pak4 ZDB-PUB-110803-11
- sh3kbp1: (absent) AB + MO1-sh3kbp1 ZDB-PUB-130410-33
- hbegfa: (decreased rate) hbegfa<bns243/bns243> ZDB-PUB-190405-15
- unm_m514: (decreased intensity) unm_m514<m514/m514> (AB) ZDB-PUB-970210-18
- foxc1b: (disrupted) s843Tg; sd2Tg + MO1-foxc1b ZDB-PUB-081218-12
- pax2a: (disrupted) pax2a<tu29a/tu29a> ZDB-PUB-970210-15; (disrupted) pax2a<tb21/tb21> ZDB-PUB-970210-15; (disrupted) pax2a<th44/th44> ZDB-PUB-970210-15; 3 more
- plxnd1: (process quality) y1Tg + MO2-plxnd1 ZDB-PUB-040709-6; (process quality) y1Tg + MO1-plxnd1 ZDB-PUB-040709-6
- ssw: (arrested) ssw<m762/m762> (AB) ZDB-PUB-970210-18
- junba: (disrupted) AB/TU + MO1-junba ZDB-PUB-100719-23
- sox17: (disrupted) WT + MO2-sox17 ZDB-PUB-101011-54
- lrp1aa: (disrupted) s843Tg + MO1-lrp1aa + MO4-tp53 ZDB-PUB-120718-11; (disrupted) s843Tg; sd2Tg + MO1-lrp1aa ZDB-PUB-120718-11; (disrupted) s843Tg + MO1-lrp1aa ZDB-PUB-120718-11
- vcp: (decreased magnitude) WT + MO4-vcp ZDB-PUB-180717-4
- septin9a: (disrupted) WT + MO1-septin9a ZDB-PUB-100601-5; (disrupted) WT + MO2-septin9a ZDB-PUB-100601-5
- myl4: (decreased rate) myl4<bw24/bw24>; bw6Tg ZDB-PUB-191119-1
- scube2: (disrupted) scube2<ty97/ty97> ZDB-PUB-970210-13; (delayed) scube2<tz310b/tz310b> ZDB-PUB-970210-25; (delayed) scube2<ty97/ty97> ZDB-PUB-970210-25; 3 more
- nr2f1a (nuclear receptor subfamily 2, group F, member 1a): (disrupted) nr2f1a<ci1009/ci1009> ZDB-PUB-171122-3
- hpf1 (histone PARylation factor 1): (disrupted) AB + MO2-hpf1 ZDB-PUB-180321-3; (disrupted) AB + MO1-hpf1 ZDB-PUB-180321-3
- ugdh: (disrupted) ugdh<m151/m151> ZDB-PUB-010912-9
- unc45b (unc-45 myosin chaperone B): (absent) unc45b<sb60/sb60> ZDB-PUB-121130-10; (arrested) AB + MO1-unc45b ZDB-PUB-061229-29; (arrested) AB + MO2-unc45b ZDB-PUB-061229-29
- robo4 (roundabout, axon guidance receptor, homolog 4 (Drosophila)): (process quality) robo4<jh176/jh176> ZDB-PUB-190425-23
- myo18b: (decreased process quality) myo18b<to27c/to27c> (AB) ZDB-PUB-161124-8
- sppl2b: (disrupted) sd2Tg + MO1-sppl2 ZDB-PUB-070122-38
- tspo: (disrupted) WT + MO1-tspo ZDB-PUB-090914-19
- tnni1b: (decreased process quality) tnni1b<zf3081/zf3081> ZDB-PUB-180726-6
- rad21a: (arrested) rad21a<nz171/nz171> (AB) ZDB-PUB-070629-1; (decreased process quality) c262Tg; sd2Tg + MO2-rad21a ZDB-PUB-151001-6; (decreased rate) sd2Tg; zp5Tg + MO2-rad21a ZDB-PUB-151001-6
- hopx: (disrupted) WT + MO1-hopx ZDB-PUB-021015-3; (disrupted) WT + MO2-hopx ZDB-PUB-021015-3
- erp44: (decreased speed) twu34Tg + MO1-erp44 ZDB-PUB-141022-5
- cxcr4a: (arrested) cxcr4a<um20/um20> ZDB-PUB-091023-4
- acta2: (increased volume) WT + MO1-acta2 ZDB-PUB-160220-3
- strip2: (decreased process quality) WT + MO1-strip2 ZDB-PUB-160429-11
- suz12a: (disrupted) sd2Tg; y1Tg + MO1-suz12a ZDB-PUB-050818-2
- yyo: (disrupted) yyo<m721/m721> (AB) ZDB-PUB-970210-24
- spry4: (disrupted) sd2Tg; y1Tg + MO1-spry4 + MO2-spry4 ZDB-PUB-050818-2
- nkx2-5: (disrupted) WT + MO1-nkx2.5 ZDB-PUB-080326-9
- vegfaa (vascular endothelial growth factor Aa): (decreased occurrence) y1Tg + MO1-vegfaa ZDB-PUB-090629-14; (decreased process quality) vegfaa<bns1/bns1> ZDB-PUB-160826-7; (disrupted) vegfaa<zf1090/zf1090> (AB) ZDB-PUB-171019-22; 1 more
- nfat5a: (arrested) WT + MO1-nfat5a ZDB-PUB-160703-1
- snx5: (disrupted) sd2Tg; y1Tg + MO1-snx5 ZDB-PUB-050818-2
- slc8a1a: (arrested) slc8a1a<m158/m158> (AB) ZDB-PUB-970210-24; (arrested) slc8a1a<m736/m736> (AB) ZDB-PUB-970210-24; (arrested) slc8a1a<m116/m116> (AB) ZDB-PUB-970210-24; 2 more
- prkd2: (disrupted) prkd2<zf454/zf454> ZDB-PUB-110713-29; (disrupted) WT + MO1-prkd2 ZDB-PUB-110713-29
- unm_zf635: (disrupted) unm_zf635<zf635/zf635>; sj2Tg ZDB-PUB-141127-2
- slc4a1a: (decreased rate) slc4a1a<tr265/tr265> ZDB-PUB-090814-13; (increased rate) slc4a1a<tr265/tr265> ZDB-PUB-090814-13
- myh11a (myosin, heavy chain 11a, smooth muscle): (decreased volume) myh11a<p318/p318> ZDB-PUB-160220-3; (decreased volume) myh11a<m498/+> ZDB-PUB-160220-3; (decreased volume) myh11a<m498/m498> ZDB-PUB-160220-3
- atp1a1a.1: (quality) atp1a1a.1<mw15b/mw15b> ZDB-PUB-060503-2
- unm_tk34b: (arrested) unm_tk34b<tk34b/tk34b> ZDB-PUB-970210-34
- calcrla: (disrupted) zn1Tg + MO2-calcrla ZDB-PUB-080311-8; (disrupted) y1Tg + MO1-calcrla ZDB-PUB-080311-8; (disrupted) AB + MO1-calcrla ZDB-PUB-080311-8; 1 more
- get3: (disrupted) get3<re02/re02> ZDB-PUB-190830-10
- kep: (decreased intensity) kep<m733/m733> (AB) ZDB-PUB-970210-18
- dhfr: (decreased rate of continuous process) dhfr<zf3812/zf3812> (TU) ZDB-PUB-220104-18
- efnb2a (ephrin B2a): (disrupted) sd2Tg + MO2-efnb2a ZDB-PUB-070122-38
- byp: (disrupted) byp<tu244c/tu244c> ZDB-PUB-970210-25; (disrupted) byp<tn209/tn209> ZDB-PUB-970210-25
- unm_p20caed: (quality) unm_p20caed<p20caed> ZDB-PUB-060503-2
- hoxa13b: (disrupted) WT + MO1-hoxa13b ZDB-PUB-090227-5
- gjd6: (disrupted) gjd6<jk65/jk65> (TL) ZDB-PUB-080326-9; (disrupted) WT + MO1-gjd6 ZDB-PUB-080326-9
- mafba: (arrested) sd2Tg; y1Tg + MO1-mafba ZDB-PUB-050818-2
- lmna: (disrupted) WT + MO1-lmna ZDB-PUB-091023-12
- ap1g1: (decreased occurrence) sd2Tg; y1Tg + MO2-ap1g1 ZDB-PUB-170405-7
- csrp3: (disrupted) WT + MO2-csrp3 ZDB-PUB-091023-12
- lrrc39: (disrupted) WT + MO2-lrrc39 ZDB-PUB-101004-11
- lmo2: (absent process) WIK + CRISPR2-lmo2 + CRISPR3-lmo2 + CRISPR4-lmo2 ZDB-PUB-220514-8; (absent process) WIK + CRISPR3-lmo2 ZDB-PUB-220514-8
- cdh2 (cadherin 2, type 1, N-cadherin (neuronal)): (disrupted) cdh2<m117/m117> (AB) ZDB-PUB-970210-22
- slc2a10: (disrupted) AB + MO2-slc2a10 ZDB-PUB-111129-35
- bub: (arrested) bub<m450/m450> (AB) ZDB-PUB-970210-18
- actc1a: (disrupted) actc1a<s434/s434> (AB) ZDB-PUB-120706-15
- washc4: (decreased magnitude) WT + MO2-washc4 ZDB-PUB-180717-4; (decreased magnitude) WT + MO1-washc4 ZDB-PUB-180717-4
- fzd6: (disrupted) WT + MO1-fzd6 + MO2-fzd6 ZDB-PUB-090429-4
- vcla: (disrupted) WT + MO1-vcla ZDB-PUB-091023-12
- lmf2b: (disrupted) sd2Tg + MO1-lmf2b ZDB-PUB-070122-38
- gak: (decreased rate) WT + MO1-gak ZDB-PUB-100126-1
- unm_zf631: (disrupted) unm_zf631<zf631/zf631>; sj2Tg ZDB-PUB-141127-2
- emp2: (absent) WT + MO1-emp2 ZDB-PUB-090429-8
- chd7: (disrupted) TU + MO3-chd7 ZDB-PUB-130830-6
- aldh1l1: (process quality) WT + MO2-aldh1l1 ZDB-PUB-140513-121
- spz: (decreased intensity) spz<m250/m250> (AB) ZDB-PUB-970210-18
- tdp2b: (disrupted) WT + MO1-tdp2b + MO2-tdp2b ZDB-PUB-071129-9
- prkci: (disrupted) prkci<m781/m781> (AB) ZDB-PUB-970210-22; (disrupted) prkci<m567/m567> (AB) ZDB-PUB-970210-22
- ilk: (disrupted) WT + MO1-ilk ZDB-PUB-091023-12
- ddx39ab: (decreased occurrence) ddx39ab<nju203Gt/nju203Gt> ZDB-PUB-180418-14
- ndrg4: (disrupted) WT + MO2-ndrg4 ZDB-PUB-080415-16; (disrupted) f1Tg + MO2-ndrg4 ZDB-PUB-080415-16
- cacnb2a: (decreased process quality) WT + MO1-cacnb2a ZDB-PUB-120127-3
- eng: (process quality) eng<mu130/mu130> ZDB-PUB-170523-5
- esco2: (disrupted) WT + MO1-esco2 ZDB-PUB-110609-59; (absent) esco2<hi2865Tg/hi2865Tg> ZDB-PUB-150606-7
- tpm4a: (disrupted) WT + MO5-tpm4a ZDB-PUB-091023-12; (arrested) WT + MO5-tpm4a ZDB-PUB-080630-18
- gars1 (glycyl-tRNA synthetase 1): (arrested) gars1<s266/s266> ZDB-PUB-160325-7
- ier3ip1 (immediate early response 3 interacting protein 1): (disrupted) sd2Tg; y1Tg + MO1-ier3ip1 ZDB-PUB-050818-2
- tcap: (disrupted) WT + MO1-tcap ZDB-PUB-091023-12
- gon4lb: (arrested) gon4lb<sq3/sq3> ZDB-PUB-070330-17
- plekha7a: (disrupted) AB + MO1-plekha7a ZDB-PUB-110609-40; (disrupted) AB + MO2-plekha7a ZDB-PUB-110609-40
- apc: (disrupted) apc<hu745/hu745> ZDB-PUB-090422-15; (disrupted) apc<hu745/hu745> ZDB-PUB-031014-8
- med29: (disrupted) med29<hi428Tg/hi428Tg> ZDB-PUB-020521-9
- gata5: (absent process) WIK + CRISPR4-gata5 + CRISPR5-gata5 + CRISPR6-gata5 ZDB-PUB-220514-8; (decreased rate) WIK + CRISPR4-gata5 ZDB-PUB-220514-8; (decreased linear velocity) WIK + CRISPR4-gata5 ZDB-PUB-220514-8
- spw: (decreased intensity) spw<m332/m332> (AB) ZDB-PUB-970210-18; (decreased intensity) spw<m541/m541> (AB) ZDB-PUB-970210-18
- zez: (arrested) zez<m512/m512> (AB) ZDB-PUB-970210-18; (arrested) zez<m111/m111> (AB) ZDB-PUB-970210-18; (arrested) zez<m97/m97> (AB) ZDB-PUB-970210-18; 1 more
- cnnm2a: (increased linear velocity) AB + MO2-cnnm2a ZDB-PUB-201002-190; (increased linear velocity) cnnm2a<sa14149/sa14149> ZDB-PUB-201002-190; (increased linear velocity) cnnm2a<sa14149/+> ZDB-PUB-201002-190
- unm_zf627: (disrupted) unm_zf627<zf627/zf627>; sj2Tg ZDB-PUB-141127-2
- ppp1cab: (disrupted) y1Tg + MO1-ppp1cab + MO2-ppp1cab ZDB-PUB-090429-4
- tbx20: (arrested) AB + MO1-tbx20 ZDB-PUB-021105-11; (disrupted) AB + MO2-tbx20 ZDB-PUB-021105-11
- abraa: (disrupted) WT + MO1-abraa ZDB-PUB-120724-16
- rnf213a: (disrupted) rnf213a<zf1060/zf1060>; sd2Tg; zf531Tg ZDB-PUB-160430-9
- pdcd10b: (disrupted) WT + MO2-pdcd10b ZDB-PUB-090417-14
- cpn1: (decreased process quality) sd2Tg; y1Tg + MO3-cpn1 ZDB-PUB-170514-3
- tnnc1a: (decreased occurrence) tnnc1a<m656/m656> ZDB-PUB-101011-50
- ptprja: (disrupted) AB/TL + MO1-ptprja ZDB-PUB-081008-14; (disrupted) AB/TL + MO2-ptprja ZDB-PUB-081008-14
- stra6: (disrupted) AB/TL + MO2-stra6 ZDB-PUB-080309-28
- spm: (decreased intensity) spm<m333/m333> (AB) ZDB-PUB-970210-18
- ptpra: (disrupted) ptpra<hu3334/hu3334> ZDB-PUB-100302-20
- myh6: (disrupted) myh6<tw220a/tw220a> ZDB-PUB-970210-25
- mib1: (arrested) mib1<ta52b/ta52b> ZDB-PUB-150725-7
- nup37 (nucleoporin 37): (decreased rate) WT + MO1-nup37 ZDB-PUB-170615-9
- bag3: (disrupted) AB/TU + MO1-bag3 ZDB-PUB-110316-36
- cdh5 (cadherin 5): (decreased rate) sd2Tg; y1Tg + MO6-cdh5 ZDB-PUB-121004-17; (disrupted) AB + MO1-cdh5 ZDB-PUB-100126-18; (decreased rate) sd2Tg; y1Tg + TALEN1-cdh5 ZDB-PUB-121004-17; 4 more
- smoc2: (delayed) WT + MO4-tp53 + MO6-smoc2 ZDB-PUB-140722-8; (delayed) WT + MO4-tp53 + MO5-smoc2 ZDB-PUB-140722-8
- znf143b: (disrupted) AB + MO1-znf143b + MO2-znf143b ZDB-PUB-120125-42
- flb: (arrested) flb<m224/m224> (AB) ZDB-PUB-970210-18
- angpt2b: (arrested) WT + MO1-angpt2b ZDB-PUB-100223-30
- sgcd: (disrupted) WT + MO5-sgcd ZDB-PUB-091023-12
- spred1: (disrupted) s843Tg; sd2Tg + MO2-spred1 ZDB-PUB-080826-8
- shhb: (disrupted) WIK + MO3-shhb ZDB-PUB-030304-16
- cdc73: (decreased rate) cdc73<cz400/cz400> ZDB-PUB-100719-19
- cnnm2b: (increased linear velocity) AB + MO2-cnnm2b ZDB-PUB-201002-190
- heg1 (heart development protein with EGF like domains 1): (decreased rate) heg1<nwc1/nwc1> ZDB-PUB-201120-147
- tbx5a: (absent) tbx5a<m21/m21> ZDB-PUB-020913-3
- hdac1: (disrupted) y1Tg + MO1-hdac1 ZDB-PUB-040920-6
- npc2.1: (disrupted) npc2.1<y536/y536> (EKW) ZDB-PUB-210317-6
- ftr82: (disrupted) y1Tg + MO2-ftr82 ZDB-PUB-170119-3
- hs3st1l1: (decreased process quality) twu34Tg + MO2-hs3st1l1 ZDB-PUB-140127-25
- sh3gl3b: (disrupted) zn1Tg + MO1-sh3gl3b ZDB-PUB-090330-6; (absent) AB + MO1-sh3gl3b ZDB-PUB-130410-33
- sat: (decreased intensity) sat<m465/m465> (AB) ZDB-PUB-970210-18
- ccr7: (arrested) sd2Tg; y1Tg + MO1-ccr7 ZDB-PUB-050818-2
- igf2b: (disrupted) AB + MO3-igf2b ZDB-PUB-090921-16
- dre-mir-731: (disrupted) WT + MO1-dre-mir-731 ZDB-PUB-181127-30
- klf6a: (disrupted) WT + MO3-klf6a ZDB-PUB-100504-13; (disrupted) gz15Tg + MO3-klf6a ZDB-PUB-100504-13
- kdrl: (quality) kdrl<y17/y17> ZDB-PUB-060503-2; (arrested) kdrl<um6/um6>; y1Tg ZDB-PUB-090310-21
- mep1a.2: (disrupted) WT + MO1-mep1a.2 ZDB-PUB-100126-17
- adnp2a: (disrupted) WT + MO1-adnp2a ZDB-PUB-121019-39
- tafazzin: (arrested) WT + MO1-tafazzin ZDB-PUB-060703-2
- ptpn12: (disrupted) sd2Tg; y1Tg + MO1-ptpn12 ZDB-PUB-150808-6
- disp1: (disrupted) disp1<ty60/ty60> ZDB-PUB-970210-25; (disrupted) disp1<th6/th6> ZDB-PUB-970210-13; (arrested) disp1<tm15a/tm15a> ZDB-PUB-970210-13; 5 more
- peak1 (pseudopodium-enriched atypical kinase 1): (disrupted) AB + MO2-peak1 ZDB-PUB-180607-5; (disrupted) AB + MO1-peak1 ZDB-PUB-180607-5
- unm_p37caed: (quality) unm_p37caed<p37caed> ZDB-PUB-060503-2
- piezo2a: (decreased rate of continuous process) WT + MO1-piezo2a ZDB-PUB-200422-37
- ruvbl2: (arrested) ruvbl2<fw039k/fw039k> ZDB-PUB-021204-1
- psmd2: (decreased occurrence) psmd2<tju3/tju3> (TU) ZDB-PUB-190110-6
- bmper: (disrupted) WT + MO3-bmper ZDB-PUB-070711-43; (disrupted) WT + MO4-bmper ZDB-PUB-070711-43
- unm_p17cfem: (quality) unm_p17cfem<p17cfem> ZDB-PUB-060503-2
- atoh8: (disrupted) AB + MO2-atoh8 + MO5-tp53 ZDB-PUB-100614-28; (disrupted) AB + MO1-atoh8 + MO5-tp53 ZDB-PUB-100614-28
- fgf8a: (disrupted) fgf8a<ti282a/ti282a> ZDB-PUB-970210-15; (decreased functionality) fgf8a<ti282a/ti282a> ZDB-PUB-000104-3
- nt5c2a (5'-nucleotidase, cytosolic IIa): (increased linear velocity) AB + MO1-nt5c2a ZDB-PUB-201002-190; (increased linear velocity) nt5c2a<sa17723/+> ZDB-PUB-201002-190; (increased linear velocity) nt5c2a<sa17723/sa17723> ZDB-PUB-201002-190
- hel: (arrested) hel<tg287/tg287> ZDB-PUB-970210-34
- rbm24a: (disrupted) sd2Tg; y1Tg + MO4-rbm24a ZDB-PUB-120223-14; (disrupted) WT + MO4-rbm24a ZDB-PUB-120223-14; (disrupted) sqet33mi3AEt + MO4-rbm24a ZDB-PUB-120223-14; 3 more
- npc1: (disrupted) npc1<hg37/hg37> (EKW) ZDB-PUB-210317-6
- exoc2: (disrupted) exoc2<hi96Tg/hi96Tg> ZDB-PUB-991102-1

Further genes annotated to more specific terms (257):
abcc9, acd, acp1, actn2b, adcy6a, adcy6b, adcy9a, adora2aa, adrb1, adrb2a, adrb2b, agap2, agrn, ajuba, ammecr1, ankhd1, apobec2a, arl15b, arnt2, atf3, atp1a2a, atp1b1a, atp1b2b, atp1b3b, atp2a2a,
bag2, bcas2, bdy, bem, bicd2b, bin1b, bmp10, bmpr1aa, bue, ca5a, camk2b2, cand1, cav1, cav3, cd93, cdk9, cemip2, cftr, chata, chrm2a, chrm3a, cited2, clasp1b, clec14a, cmlc1,
cnnm4b, coa6, colec10, cox5aa, cox5ab, crip1, crip2, cryaba, cryabb, csnk1a1, cul4a, cxxc5a, cyp19a1a, dhcr7, dhrs9, dldh, dlst, dmd, dnd1, dnm2a, dre-mir-19b, dsc2l, dspa, dspb, dysf,
eef1a2, emd, erbb2, etfdh, etv5a, fabp3, fastkd2, fbxl22, fbxo32, fermt2, fhl1a, fxr1, get1, gin, gja1b, gja3, glrx2, gne, gper1, grk5, gtpbp3, hace1, hand2, hbegfb, hcn2b,
hcn4, hhatla, hmox1a, hspb7, igf1ra, igf1rb, ik, irx1a, isl1a, itgb1b, kat2a, kat2b, kcnj1a.1, kcnk1a, kcnk1b, kcnma1b, kif20a, kmt2d, kras, lamp2, leg, lepa, lims1, lims2, linc.alien,
lmo7b, lrp2a, ly75, maml3, mapk8a, masp1, mbz, mctp2b, med23, mef2aa, mef2cb, meis2b, metrn, mfsd2aa, mgat1b, mir145, mmd, mrps18b, mtor, myb, mybpc3, myh7l, myl2b, myl7, mylk3,
myo5b, myot, nav3, ndufa7, neb, neurl1aa, nkap, nkx2.7, nme2b.1, nop56, nrg1, nucleolin, nuf2, nup43, obscnb, ogg1, pafah1b1b, pard6a, parvb, pdlim7, pil, pink1, pitx2, pkd2, pkp2,
pld1b, plk1, poc1b, popdc1, popdc2, ppd, ppp2r3a, prdm16, prrx1a, ptpn21, ptprz1b, pxna, quh, rangrf, rasa3, rbfox1l, rcan3, rnf207b, rragca, sap130a, sap30l, scarna1, scfd1, sema3fb, septin15,
sgo1, shoc2, slc2a12, slc38a9, slc8a4a, slwm, smad4a, smad7, smarca4a, smarcal1, smarcc1a, smyd2a, snai1b, sos2, spen, sra1, stc1l, str, stx4, stxbp1a, surf1, svila, syn3, synpo2la, synpo2lb,
taf1, taf5, tamm41, tango2, tbx2b, tbx5b, tfpi2, tln1, tmem161b, tmem65, tmem88a, tomm70, trdn, trpm7, tspy, uba2, unm_tw212e, usp13, vapa, vapb, vars2, vezf1b, vhl, viper, vps28,
washc5, web, wnt3a, wnt5b, wt1a, ywhag1, zbtb42

Phenotype: blood circulation
The flow of blood through the body of an animal, enabling the transport of nutrients to the tissues and the removal of waste products.
Identifier: GO:0008015
Parent terms: is a circulatory system process
Child terms with annotated genes: regulation of blood pressure (1); regulation of vascular permeability (2); heart contraction (370); blood vessel diameter maintenance (2)
